# ZNF449 (zinc finger protein 449)

Organism: Homo sapiens
Source: ChEA3 tissue library, upper GI
Content: genes co-expressed with the factor in samples of this tissue

Co-expressed genes (300):
RP11-161H23.8 RP11-757C15.4 MVB12A ATAD2B RP11-57C13.5 NOL8 MSX2 KRT8P51 ATF2 NRIP3 ENPP7P10 ZNF559-ZNF177 RPUSD2 GAS1 IL17B ACOX3 RP11-613F7.1 PTMAP8 RP11-261C10.7 FTH1P3 CNGA3 HSPA1A WHAMMP2 ABCG5 SOST
LEO1 PSTK GPC4 TMEM213 FAN1 METTL6 FOS COL24A1 RP11-95P9.1 SRGAP2D MN1 RP11-112N19.2 EFNB3 PHF21A METTL15 RP11-558O12.1 OR8B1P PGAM1P5 PGGT1B IL17RD PMS2P3 OR2A9P HMGB1P24 THSD7A DIP2B
RP11-446P9.1 AC105402.3 SMIM45 NOP56P3 ANKRD31 SNX7 PARP4P2 ZNF618 FFAR1 FRMD8P1 PPP1R8 FBXO5 PLIN1 PHKA2 CPHL1P RPL12P1 IER5 RTL5 RADIL PRX BBS12 MDGA1 PRR5-ARHGAP8 AC013399.3 AP000866.1
FAM133CP GATAD2B RP11-566K19.8 HYPK CLMN PEG3 CD55 ANKRD36BP1 CHIAP2 DDX31 GDF6 ZKSCAN8 CASP14 GFM2 NANOGNBP3 CMB9-22P13.1 TECPR1 SNIP1 CWC25 CYP27C1 TMA7 HNRNPA3P9 CHST3 MAGOH COA5
EMC10 MS4A15 CITED2 CHD1 DUSP19 RPL32P34 STAT4 HMGCLL1 INTS9 CYCS UFSP2 RP11-377D9.1 SCFD1 ELOCP33 RPL12P2 AC010240.2 SFMBT2 RP11-615I16.1 PSORS1C1 SEC24A MSANTD2 GFPT1 CA5BP1 ESD ZNF214
TIMCC GPCPD1 ANKRD12 CNNM3 MMS19 TASOR2 CELP CTD-2369P2.12 ANKDD1B SIK1 RPL21P8 CASTOR1 ROR1 RPS2P52 POC1B ZNF300 HYCC1 ZNF354A RAB3GAP2 LPAR6 GALNT7 SLC9A7P1 FGF1 H2BW2 ERLIN1
EID3 KYAT1 TSLIG1 YBEY RP11-477G18.1 KLHL23 TAF7 RP11-599B13.6 CBX4 ADAMTSL1 JCAD MRPS18C BOLL ZFHX4 HSD17B14 C10orf71 RP3-423B22.5 AC013429.5 TNRC6C TSPYL2 HDAC6 IGDCC3 MFSD6L PNPLA1 FAM193A
ARX THUMPD3 ZNF90P1 SLC33A2 HOXC4 SS18L1 TMEM50A RP11-159H22.1 PIP4P2 ISY1 FUT4 RP11-3K24.1 PLD6 RUNDC1 POGZ FGF22 MMADHC OTUD1 SLC2A9 DUSP6 TWIST2 FTH1P10 AP4B1 ZNF100 AP4E1
PHF1 COLGALT2 YIPF1 HSD17B7 LRRC3 NLRC3 AC068533.7 RP11-428G5.7 GORASP2 ZNF554 AP5B1 EPHA4 SRPRB FARS2 CMTM8 TBCCD1 DEPDC5 KRABD3 MAU2 AC005086.2 TMEM143 RRBP1 ASB16 VWA5B1 RP11-390M11.1
NHS ZNF99 MTIF3 ZNF574 PIK3AP1 ST7L KDM1B OTUD7B RPL13AP6 PA2G4P2 CCN2 RP11-632C17__A.1 ZNF132 C10orf67 WDR89 TBK1 BRCA2 TOP3A PRSS35 DDX41 PTGFRN PPP1R9A MCOLN2 DNTTIP1 AC090154.1
SYT15 CFAP96 GLA ARID2 CHML RHOG FOLH1B FMNL3 MAP3K7CL ZMAT4 SPPL3 PATE4 PCDHB12 TMEM160 BMP1 YARS1 MIR9-1HG CALN1 KNOP1 HSPA1B DENND2A CTDSPL TSACC DHX40 CTPS2
RAB28 CACNA2D2 USP1 SOCS6 HMBOX1 DIP2A MLKL APELA FREM1 LARGE1 DNMT1 CDH11 TAFA1 POLR3E AMOT RPSAP61 GABRA1 PRSS55 PLEKHA5 RENBP DNAJA3 FOXN3 SLC27A5 MYLIP RP11-844P9.2
